GO term: negative regulation of sprouting angiogenesis
Species: Canis lupus familiaris
Database: Gene Ontology annotations
Description: Any process that stops, prevents or reduces the frequency, rate or extent of sprouting angiogenesis.
Identifier: GO:1903671
Synonyms: down regulation of sprouting angiogenesis; down-regulation of sprouting angiogenesis; downregulation of sprouting angiogenesis
Parent terms: is a negative regulation of angiogenesis; is a regulation of sprouting angiogenesis
Regulates: negatively regulates sprouting angiogenesis
Aspect: biological process
Evidence codes: IEA electronic annotation

Genes annotated directly: involved in, IEA (5):
- THBS1 (thrombospondin 1)
- CREB3L1 (cAMP responsive element binding protein 3 like 1)
- KLF2 (KLF transcription factor 2)
- PIK3CB (phosphatidylinositol-4,5-bisphosphate 3-kinase catalytic subunit beta)
- ALOX5 (arachidonate 5-lipoxygenase)
